Organism: Drosophila melanogaster
Source: Gene Ontology annotations
Aspect: cellular component
Evidence codes: IBA biological aspect of ancestor; IDA direct assay; IEA electronic annotation; ISS sequence or structural similarity; NAS non-traceable author statement

Genes annotated directly (5):
- Kmn1 (kinetochore Mis12-Ndc80 network component 1): part of, IDA PMID:17333235
- Kmn2 (kinetochore Mis12-Ndc80 network component 2): part of, IDA PMID:17333235; NAS PMID:17333235
- Ndc80: part of, IDA PMID:17333235; NAS PMID:17333235; IEA; IBA
- Nuf2 (Nuf2): part of, IDA PMID:17333235; NAS PMID:17333235; IEA
- Spc25 (Spc25): part of, IDA PMID:17333235; NAS PMID:17333235; IDA PMID:17895365; ISS PMID:17534428

GO term: Ndc80 complex
An essential outer kinetochore complex involved in the attachment of microtubule ends to the chromosomes during mitosis.
Identifier: GO:0031262
Synonyms: Nuf2-Ndc80 complex
Parent terms: is a protein-containing complex; part of outer kinetochore
